Organism: Homo sapiens
Source: miEAA, GO Annotations indirect mature

microRNAs (1075):
hsa-let-7a-2-3p, hsa-let-7a-5p, hsa-let-7b-5p, hsa-let-7c-3p, hsa-let-7c-5p, hsa-let-7d-5p, hsa-let-7e-5p, hsa-let-7f-5p, hsa-let-7g-3p, hsa-miR-1-3p, hsa-miR-100-3p, hsa-miR-100-5p, hsa-miR-103a-3p, hsa-miR-103b, hsa-miR-106a-3p, hsa-miR-106a-5p, hsa-miR-106b-5p, hsa-miR-107, hsa-miR-10a-5p, hsa-miR-10b-3p, hsa-miR-10b-5p, hsa-miR-1178-5p, hsa-miR-1182, hsa-miR-1184, hsa-miR-1193,
hsa-miR-1199-5p, hsa-miR-1200, hsa-miR-1203, hsa-miR-1206, hsa-miR-1207-5p, hsa-miR-1208, hsa-miR-122-3p, hsa-miR-122-5p, hsa-miR-1224-3p, hsa-miR-1224-5p, hsa-miR-1225-3p, hsa-miR-1226-3p, hsa-miR-1227-3p, hsa-miR-1228-3p, hsa-miR-122b-3p, hsa-miR-122b-5p, hsa-miR-1233-3p, hsa-miR-1233-5p, hsa-miR-1237-3p, hsa-miR-1237-5p, hsa-miR-124-3p, hsa-miR-1245a, hsa-miR-1245b-5p, hsa-miR-1246, hsa-miR-1247-3p,
hsa-miR-1250-3p, hsa-miR-1252-5p, hsa-miR-1253, hsa-miR-1255a, hsa-miR-1255b-5p, hsa-miR-1256, hsa-miR-1257, hsa-miR-125a-3p, hsa-miR-125a-5p, hsa-miR-125b-5p, hsa-miR-126-3p, hsa-miR-1260a, hsa-miR-1260b, hsa-miR-1261, hsa-miR-1262, hsa-miR-1265, hsa-miR-1266-3p, hsa-miR-1266-5p, hsa-miR-1267, hsa-miR-1268a, hsa-miR-1268b, hsa-miR-1273h-5p, hsa-miR-1276, hsa-miR-1277-5p, hsa-miR-1278,
hsa-miR-1279, hsa-miR-128-3p, hsa-miR-1281, hsa-miR-1283, hsa-miR-1284, hsa-miR-1285-5p, hsa-miR-1286, hsa-miR-129-1-3p, hsa-miR-129-2-3p, hsa-miR-129-5p, hsa-miR-1290, hsa-miR-1292-3p, hsa-miR-1293, hsa-miR-1296-5p, hsa-miR-1301-3p, hsa-miR-1304-3p, hsa-miR-1304-5p, hsa-miR-1305, hsa-miR-1306-5p, hsa-miR-1307-3p, hsa-miR-130a-3p, hsa-miR-130b-3p, hsa-miR-132-3p, hsa-miR-1321, hsa-miR-1322,
hsa-miR-1324, hsa-miR-133a-3p, hsa-miR-1343-3p, hsa-miR-135b-3p, hsa-miR-138-2-3p, hsa-miR-140-3p, hsa-miR-142-3p, hsa-miR-142-5p, hsa-miR-143-3p, hsa-miR-143-5p, hsa-miR-145-5p, hsa-miR-1468-3p, hsa-miR-146a-3p, hsa-miR-148a-3p, hsa-miR-148a-5p, hsa-miR-148b-3p, hsa-miR-148b-5p, hsa-miR-149-3p, hsa-miR-149-5p, hsa-miR-150-5p, hsa-miR-152-3p, hsa-miR-153-5p, hsa-miR-155-5p, hsa-miR-15a-5p, hsa-miR-15b-5p,
hsa-miR-16-5p, hsa-miR-17-5p, hsa-miR-181a-2-3p, hsa-miR-181a-5p, hsa-miR-181b-5p, hsa-miR-181c-5p, hsa-miR-181d-5p, hsa-miR-1827, hsa-miR-183-5p, hsa-miR-185-5p, hsa-miR-186-3p, hsa-miR-186-5p, hsa-miR-18a-3p, hsa-miR-18a-5p, hsa-miR-1909-3p, hsa-miR-190a-3p, hsa-miR-1910-3p, hsa-miR-1911-3p, hsa-miR-1911-5p, hsa-miR-1913, hsa-miR-1914-3p, hsa-miR-1914-5p, hsa-miR-1915-3p, hsa-miR-1915-5p, hsa-miR-192-3p,
hsa-miR-192-5p, hsa-miR-193a-3p, hsa-miR-193b-3p, hsa-miR-195-5p, hsa-miR-196a-5p, hsa-miR-196b-3p, hsa-miR-196b-5p, hsa-miR-197-3p, hsa-miR-1972, hsa-miR-1976, hsa-miR-19a-3p, hsa-miR-19a-5p, hsa-miR-19b-1-5p, hsa-miR-19b-2-5p, hsa-miR-19b-3p, hsa-miR-200b-3p, hsa-miR-200c-3p, hsa-miR-202-3p, hsa-miR-203a-3p, hsa-miR-204-5p, hsa-miR-205-3p, hsa-miR-205-5p, hsa-miR-2054, hsa-miR-206, hsa-miR-20a-5p,
hsa-miR-20b-3p, hsa-miR-20b-5p, hsa-miR-21-3p, hsa-miR-21-5p, hsa-miR-210-3p, hsa-miR-211-3p, hsa-miR-211-5p, hsa-miR-2114-5p, hsa-miR-212-3p, hsa-miR-214-5p, hsa-miR-215-3p, hsa-miR-215-5p, hsa-miR-216a-3p, hsa-miR-218-5p, hsa-miR-219a-5p, hsa-miR-219b-3p, hsa-miR-22-3p, hsa-miR-222-3p, hsa-miR-222-5p, hsa-miR-223-3p, hsa-miR-223-5p, hsa-miR-2276-3p, hsa-miR-2276-5p, hsa-miR-2278, hsa-miR-2392,
hsa-miR-23a-5p, hsa-miR-23b-5p, hsa-miR-24-3p, hsa-miR-2467-3p, hsa-miR-25-3p, hsa-miR-2682-3p, hsa-miR-26a-5p, hsa-miR-26b-5p, hsa-miR-27a-3p, hsa-miR-27b-3p, hsa-miR-28-5p, hsa-miR-2909, hsa-miR-296-3p, hsa-miR-296-5p, hsa-miR-297, hsa-miR-29a-3p, hsa-miR-29b-1-5p, hsa-miR-29b-3p, hsa-miR-29c-3p, hsa-miR-301a-3p, hsa-miR-301b-3p, hsa-miR-302a-3p, hsa-miR-302a-5p, hsa-miR-302b-3p, hsa-miR-302c-3p,
hsa-miR-302c-5p, hsa-miR-302d-3p, hsa-miR-302e, hsa-miR-302f, hsa-miR-3065-3p, hsa-miR-30a-3p, hsa-miR-30a-5p, hsa-miR-30b-3p, hsa-miR-30b-5p, hsa-miR-30c-1-3p, hsa-miR-30c-2-3p, hsa-miR-30c-5p, hsa-miR-30d-3p, hsa-miR-30d-5p, hsa-miR-30e-3p, hsa-miR-30e-5p, hsa-miR-31-5p, hsa-miR-3116, hsa-miR-3120-3p, hsa-miR-3120-5p, hsa-miR-3123, hsa-miR-3127-3p, hsa-miR-3129-3p, hsa-miR-3135b, hsa-miR-3136-5p,
hsa-miR-3142, hsa-miR-3143, hsa-miR-3145-5p, hsa-miR-3148, hsa-miR-3150b-3p, hsa-miR-3153, hsa-miR-3155a, hsa-miR-3155b, hsa-miR-3160-3p, hsa-miR-3162-5p, hsa-miR-3163, hsa-miR-3167, hsa-miR-3168, hsa-miR-3173-3p, hsa-miR-3176, hsa-miR-3177-5p, hsa-miR-3183, hsa-miR-3184-5p, hsa-miR-3185, hsa-miR-3187-3p, hsa-miR-3189-5p, hsa-miR-3191-3p, hsa-miR-3192-5p, hsa-miR-32-3p, hsa-miR-32-5p,
hsa-miR-3200-3p, hsa-miR-3201, hsa-miR-320a-3p, hsa-miR-323a-5p, hsa-miR-324-3p, hsa-miR-324-5p, hsa-miR-328-3p, hsa-miR-329-3p, hsa-miR-330-3p, hsa-miR-331-3p, hsa-miR-335-3p, hsa-miR-335-5p, hsa-miR-338-5p, hsa-miR-339-5p, hsa-miR-340-5p, hsa-miR-342-3p, hsa-miR-34a-5p, hsa-miR-34b-3p, hsa-miR-3529-3p, hsa-miR-3529-5p, hsa-miR-3605-3p, hsa-miR-3605-5p, hsa-miR-3606-3p, hsa-miR-3609, hsa-miR-361-3p,
hsa-miR-361-5p, hsa-miR-3611, hsa-miR-3612, hsa-miR-3613-3p, hsa-miR-3613-5p, hsa-miR-3614-3p, hsa-miR-3614-5p, hsa-miR-3616-3p, hsa-miR-3616-5p, hsa-miR-3617-5p, hsa-miR-362-3p, hsa-miR-3622a-5p, hsa-miR-3622b-5p, hsa-miR-363-3p, hsa-miR-363-5p, hsa-miR-3648, hsa-miR-3652, hsa-miR-3658, hsa-miR-3659, hsa-miR-3662, hsa-miR-3663-5p, hsa-miR-3664-3p, hsa-miR-3664-5p, hsa-miR-3665, hsa-miR-3666,
hsa-miR-3667-3p, hsa-miR-3668, hsa-miR-367-3p, hsa-miR-367-5p, hsa-miR-3672, hsa-miR-3675-3p, hsa-miR-3680-3p, hsa-miR-3681-3p, hsa-miR-3686, hsa-miR-3688-3p, hsa-miR-3689a-3p, hsa-miR-3689b-3p, hsa-miR-3689c, hsa-miR-369-3p, hsa-miR-3691-3p, hsa-miR-3714, hsa-miR-372-3p, hsa-miR-373-3p, hsa-miR-374b-3p, hsa-miR-374b-5p, hsa-miR-374c-5p, hsa-miR-375-3p, hsa-miR-377-5p, hsa-miR-378a-5p, hsa-miR-379-5p,
hsa-miR-381-5p, hsa-miR-382-3p, hsa-miR-382-5p, hsa-miR-3907, hsa-miR-3912-3p, hsa-miR-3919, hsa-miR-3922-3p, hsa-miR-3922-5p, hsa-miR-3924, hsa-miR-3925-5p, hsa-miR-3926, hsa-miR-3929, hsa-miR-3941, hsa-miR-3942-3p, hsa-miR-3978, hsa-miR-410-3p, hsa-miR-411-5p, hsa-miR-412-3p, hsa-miR-423-5p, hsa-miR-424-5p, hsa-miR-425-3p, hsa-miR-425-5p, hsa-miR-4252, hsa-miR-4253, hsa-miR-4255,
hsa-miR-4257, hsa-miR-4260, hsa-miR-4263, hsa-miR-4266, hsa-miR-4267, hsa-miR-4269, hsa-miR-4270, hsa-miR-4271, hsa-miR-4275, hsa-miR-4278, hsa-miR-4279, hsa-miR-4280, hsa-miR-4282, hsa-miR-4284, hsa-miR-4287, hsa-miR-4288, hsa-miR-429, hsa-miR-4293, hsa-miR-4295, hsa-miR-4297, hsa-miR-4303, hsa-miR-4304, hsa-miR-4306, hsa-miR-4310, hsa-miR-4311,
hsa-miR-4315, hsa-miR-432-3p, hsa-miR-4320, hsa-miR-4323, hsa-miR-4324, hsa-miR-4325, hsa-miR-4418, hsa-miR-4421, hsa-miR-4422, hsa-miR-4423-5p, hsa-miR-4428, hsa-miR-4430, hsa-miR-4432, hsa-miR-4433a-3p, hsa-miR-4433b-3p, hsa-miR-4434, hsa-miR-4435, hsa-miR-4436b-3p, hsa-miR-4438, hsa-miR-4439, hsa-miR-4441, hsa-miR-4445-5p, hsa-miR-4448, hsa-miR-4451, hsa-miR-4453,
hsa-miR-4455, hsa-miR-4466, hsa-miR-4468, hsa-miR-4469, hsa-miR-4476, hsa-miR-4477a, hsa-miR-4478, hsa-miR-4483, hsa-miR-4484, hsa-miR-4485-5p, hsa-miR-4487, hsa-miR-4488, hsa-miR-4495, hsa-miR-449a, hsa-miR-4501, hsa-miR-4504, hsa-miR-4505, hsa-miR-4506, hsa-miR-450b-5p, hsa-miR-4510, hsa-miR-4514, hsa-miR-4516, hsa-miR-4517, hsa-miR-4518, hsa-miR-4519,
hsa-miR-451b, hsa-miR-452-3p, hsa-miR-4522, hsa-miR-4524a-3p, hsa-miR-4524a-5p, hsa-miR-4524b-5p, hsa-miR-4529-5p, hsa-miR-4530, hsa-miR-4533, hsa-miR-4536-5p, hsa-miR-4538, hsa-miR-4539, hsa-miR-454-3p, hsa-miR-455-3p, hsa-miR-4632-5p, hsa-miR-4634, hsa-miR-4635, hsa-miR-4638-3p, hsa-miR-4638-5p, hsa-miR-4639-5p, hsa-miR-4644, hsa-miR-4646-3p, hsa-miR-4649-3p, hsa-miR-4649-5p, hsa-miR-4650-3p,
hsa-miR-4650-5p, hsa-miR-4658, hsa-miR-4659a-3p, hsa-miR-4659b-3p, hsa-miR-4660, hsa-miR-4662a-3p, hsa-miR-4668-3p, hsa-miR-4668-5p, hsa-miR-4671-3p, hsa-miR-4678, hsa-miR-4682, hsa-miR-4684-5p, hsa-miR-4685-3p, hsa-miR-4688, hsa-miR-4689, hsa-miR-4692, hsa-miR-4693-3p, hsa-miR-4694-5p, hsa-miR-4695-3p, hsa-miR-4695-5p, hsa-miR-4696, hsa-miR-4697-3p, hsa-miR-4697-5p, hsa-miR-4699-3p, hsa-miR-4700-3p,
hsa-miR-4701-3p, hsa-miR-4701-5p, hsa-miR-4705, hsa-miR-4707-3p, hsa-miR-4708-3p, hsa-miR-4708-5p, hsa-miR-4709-3p, hsa-miR-4709-5p, hsa-miR-4711-3p, hsa-miR-4711-5p, hsa-miR-4714-3p, hsa-miR-4715-3p, hsa-miR-4716-3p, hsa-miR-4719, hsa-miR-4722-3p, hsa-miR-4722-5p, hsa-miR-4723-3p, hsa-miR-4723-5p, hsa-miR-4724-5p, hsa-miR-4725-3p, hsa-miR-4725-5p, hsa-miR-4726-3p, hsa-miR-4728-5p, hsa-miR-4729, hsa-miR-4731-3p,
hsa-miR-4731-5p, hsa-miR-4732-5p, hsa-miR-4733-3p, hsa-miR-4736, hsa-miR-4739, hsa-miR-4740-3p, hsa-miR-4742-3p, hsa-miR-4747-5p, hsa-miR-4753-5p, hsa-miR-4755-3p, hsa-miR-4755-5p, hsa-miR-4756-5p, hsa-miR-4758-3p, hsa-miR-4760-3p, hsa-miR-4762-5p, hsa-miR-4763-3p, hsa-miR-4764-5p, hsa-miR-4766-5p, hsa-miR-4767, hsa-miR-4768-3p, hsa-miR-4770, hsa-miR-4771, hsa-miR-4772-3p, hsa-miR-4773, hsa-miR-4775,
hsa-miR-4777-5p, hsa-miR-4778-3p, hsa-miR-4779, hsa-miR-4782-3p, hsa-miR-4783-5p, hsa-miR-4784, hsa-miR-4789-3p, hsa-miR-4789-5p, hsa-miR-4790-5p, hsa-miR-4791, hsa-miR-4793-3p, hsa-miR-4796-3p, hsa-miR-4797-5p, hsa-miR-4799-5p, hsa-miR-4801, hsa-miR-4802-3p, hsa-miR-484, hsa-miR-485-5p, hsa-miR-486-3p, hsa-miR-488-3p, hsa-miR-488-5p, hsa-miR-490-3p, hsa-miR-490-5p, hsa-miR-493-3p, hsa-miR-493-5p,
hsa-miR-494-3p, hsa-miR-495-3p, hsa-miR-495-5p, hsa-miR-497-5p, hsa-miR-498-5p, hsa-miR-5006-3p, hsa-miR-5007-5p, hsa-miR-5008-5p, hsa-miR-500b-3p, hsa-miR-501-5p, hsa-miR-5011-5p, hsa-miR-502-5p, hsa-miR-503-5p, hsa-miR-504-3p, hsa-miR-5047, hsa-miR-505-5p, hsa-miR-507, hsa-miR-508-3p, hsa-miR-508-5p, hsa-miR-5088-3p, hsa-miR-5089-5p, hsa-miR-509-3-5p, hsa-miR-509-5p, hsa-miR-5094, hsa-miR-510-3p,
hsa-miR-510-5p, hsa-miR-5100, hsa-miR-511-3p, hsa-miR-512-3p, hsa-miR-512-5p, hsa-miR-513a-3p, hsa-miR-513b-5p, hsa-miR-513c-3p, hsa-miR-513c-5p, hsa-miR-514b-5p, hsa-miR-5186, hsa-miR-5187-5p, hsa-miR-5189-3p, hsa-miR-518a-5p, hsa-miR-518d-5p, hsa-miR-518e-5p, hsa-miR-518f-5p, hsa-miR-5192, hsa-miR-5194, hsa-miR-5196-5p, hsa-miR-5197-3p, hsa-miR-519a-3p, hsa-miR-519a-5p, hsa-miR-519b-3p, hsa-miR-519b-5p,
hsa-miR-519c-3p, hsa-miR-519c-5p, hsa-miR-519d-3p, hsa-miR-519d-5p, hsa-miR-520a-3p, hsa-miR-520a-5p, hsa-miR-520b-3p, hsa-miR-520c-3p, hsa-miR-520c-5p, hsa-miR-520d-3p, hsa-miR-520d-5p, hsa-miR-520e-3p, hsa-miR-520f-5p, hsa-miR-520g-3p, hsa-miR-520g-5p, hsa-miR-520h, hsa-miR-522-5p, hsa-miR-523-5p, hsa-miR-524-5p, hsa-miR-525-5p, hsa-miR-526a-5p, hsa-miR-526b-3p, hsa-miR-526b-5p, hsa-miR-527, hsa-miR-532-3p,
hsa-miR-539-5p, hsa-miR-541-3p, hsa-miR-542-3p, hsa-miR-542-5p, hsa-miR-543, hsa-miR-544a, hsa-miR-544b, hsa-miR-545-5p, hsa-miR-548a-3p, hsa-miR-548a-5p, hsa-miR-548aa, hsa-miR-548ab, hsa-miR-548ad-5p, hsa-miR-548ae-3p, hsa-miR-548ae-5p, hsa-miR-548ag, hsa-miR-548ah-3p, hsa-miR-548ah-5p, hsa-miR-548ai, hsa-miR-548aj-3p, hsa-miR-548aj-5p, hsa-miR-548ak, hsa-miR-548am-3p, hsa-miR-548am-5p, hsa-miR-548an,
hsa-miR-548ao-5p, hsa-miR-548ap-3p, hsa-miR-548ap-5p, hsa-miR-548aq-3p, hsa-miR-548aq-5p, hsa-miR-548ar-3p, hsa-miR-548ar-5p, hsa-miR-548as-3p, hsa-miR-548as-5p, hsa-miR-548at-3p, hsa-miR-548au-5p, hsa-miR-548av-3p, hsa-miR-548av-5p, hsa-miR-548aw, hsa-miR-548ax, hsa-miR-548ay-3p, hsa-miR-548ay-5p, hsa-miR-548az-3p, hsa-miR-548az-5p, hsa-miR-548b-3p, hsa-miR-548b-5p, hsa-miR-548ba, hsa-miR-548bb-5p, hsa-miR-548c-3p, hsa-miR-548c-5p,
hsa-miR-548d-5p, hsa-miR-548e-3p, hsa-miR-548e-5p, hsa-miR-548f-3p, hsa-miR-548f-5p, hsa-miR-548g-3p, hsa-miR-548g-5p, hsa-miR-548h-5p, hsa-miR-548i, hsa-miR-548j-3p, hsa-miR-548j-5p, hsa-miR-548k, hsa-miR-548l, hsa-miR-548m, hsa-miR-548n, hsa-miR-548o-5p, hsa-miR-548s, hsa-miR-548t-3p, hsa-miR-548t-5p, hsa-miR-548u, hsa-miR-548w, hsa-miR-548x-3p, hsa-miR-548x-5p, hsa-miR-548y, hsa-miR-550b-2-5p,
hsa-miR-555, hsa-miR-557, hsa-miR-5571-5p, hsa-miR-5579-5p, hsa-miR-558, hsa-miR-5580-3p, hsa-miR-5581-5p, hsa-miR-5582-3p, hsa-miR-5582-5p, hsa-miR-5583-3p, hsa-miR-5583-5p, hsa-miR-5584-3p, hsa-miR-5585-5p, hsa-miR-5588-3p, hsa-miR-5589-3p, hsa-miR-5589-5p, hsa-miR-559, hsa-miR-5590-3p, hsa-miR-5590-5p, hsa-miR-562, hsa-miR-564, hsa-miR-567, hsa-miR-568, hsa-miR-5681a, hsa-miR-5682,
hsa-miR-5683, hsa-miR-5687, hsa-miR-5688, hsa-miR-5690, hsa-miR-5693, hsa-miR-5696, hsa-miR-5697, hsa-miR-5698, hsa-miR-5699-3p, hsa-miR-5699-5p, hsa-miR-570-3p, hsa-miR-570-5p, hsa-miR-5700, hsa-miR-5702, hsa-miR-5703, hsa-miR-573, hsa-miR-574-5p, hsa-miR-576-5p, hsa-miR-5787, hsa-miR-579-3p, hsa-miR-583, hsa-miR-585-3p, hsa-miR-585-5p, hsa-miR-586, hsa-miR-587,
hsa-miR-588, hsa-miR-589-3p, hsa-miR-590-3p, hsa-miR-591, hsa-miR-593-3p, hsa-miR-593-5p, hsa-miR-595, hsa-miR-598-3p, hsa-miR-603, hsa-miR-6069, hsa-miR-6077, hsa-miR-6079, hsa-miR-6086, hsa-miR-6088, hsa-miR-6089, hsa-miR-6124, hsa-miR-6127, hsa-miR-6129, hsa-miR-613, hsa-miR-6130, hsa-miR-6131, hsa-miR-6133, hsa-miR-6134, hsa-miR-615-3p, hsa-miR-619-3p,
hsa-miR-619-5p, hsa-miR-623, hsa-miR-625-5p, hsa-miR-627-3p, hsa-miR-628-3p, hsa-miR-630, hsa-miR-632, hsa-miR-633, hsa-miR-634, hsa-miR-641, hsa-miR-642a-3p, hsa-miR-642a-5p, hsa-miR-642b-3p, hsa-miR-646, hsa-miR-648, hsa-miR-6499-3p, hsa-miR-6499-5p, hsa-miR-650, hsa-miR-6500-3p, hsa-miR-6501-3p, hsa-miR-6501-5p, hsa-miR-6504-3p, hsa-miR-6505-5p, hsa-miR-6506-5p, hsa-miR-6507-3p,
hsa-miR-6507-5p, hsa-miR-6509-3p, hsa-miR-6511a-5p, hsa-miR-6512-3p, hsa-miR-6512-5p, hsa-miR-6513-3p, hsa-miR-6514-3p, hsa-miR-6516-3p, hsa-miR-6516-5p, hsa-miR-653-5p, hsa-miR-654-5p, hsa-miR-655-3p, hsa-miR-656-3p, hsa-miR-656-5p, hsa-miR-657, hsa-miR-660-3p, hsa-miR-663b, hsa-miR-664a-3p, hsa-miR-664b-3p, hsa-miR-665, hsa-miR-670-5p, hsa-miR-671-5p, hsa-miR-6715b-5p, hsa-miR-6720-5p, hsa-miR-6721-5p,
hsa-miR-6722-3p, hsa-miR-6727-3p, hsa-miR-6728-5p, hsa-miR-6729-5p, hsa-miR-6730-5p, hsa-miR-6731-5p, hsa-miR-6732-3p, hsa-miR-6733-3p, hsa-miR-6733-5p, hsa-miR-6734-3p, hsa-miR-6734-5p, hsa-miR-6735-5p, hsa-miR-6736-5p, hsa-miR-6738-5p, hsa-miR-6739-5p, hsa-miR-6741-3p, hsa-miR-6742-3p, hsa-miR-6743-5p, hsa-miR-6744-5p, hsa-miR-6745, hsa-miR-6746-5p, hsa-miR-6747-3p, hsa-miR-6748-5p, hsa-miR-6749-3p, hsa-miR-675-5p,
hsa-miR-6751-3p, hsa-miR-6751-5p, hsa-miR-6752-5p, hsa-miR-6753-5p, hsa-miR-6754-5p, hsa-miR-6755-3p, hsa-miR-6756-3p, hsa-miR-6756-5p, hsa-miR-6758-3p, hsa-miR-6758-5p, hsa-miR-676-5p, hsa-miR-6760-3p, hsa-miR-6760-5p, hsa-miR-6762-5p, hsa-miR-6764-5p, hsa-miR-6765-3p, hsa-miR-6765-5p, hsa-miR-6766-3p, hsa-miR-6766-5p, hsa-miR-6767-3p, hsa-miR-6768-3p, hsa-miR-6769a-5p, hsa-miR-6769b-3p, hsa-miR-6769b-5p, hsa-miR-6770-5p,
hsa-miR-6771-5p, hsa-miR-6773-3p, hsa-miR-6776-3p, hsa-miR-6778-3p, hsa-miR-6778-5p, hsa-miR-6779-5p, hsa-miR-6780a-3p, hsa-miR-6780a-5p, hsa-miR-6780b-5p, hsa-miR-6781-3p, hsa-miR-6783-3p, hsa-miR-6783-5p, hsa-miR-6784-5p, hsa-miR-6785-5p, hsa-miR-6788-5p, hsa-miR-6789-5p, hsa-miR-6790-3p, hsa-miR-6790-5p, hsa-miR-6791-3p, hsa-miR-6792-5p, hsa-miR-6794-5p, hsa-miR-6795-3p, hsa-miR-6795-5p, hsa-miR-6796-3p, hsa-miR-6798-5p,
hsa-miR-6799-5p, hsa-miR-6800-5p, hsa-miR-6801-5p, hsa-miR-6803-5p, hsa-miR-6804-5p, hsa-miR-6807-5p, hsa-miR-6808-5p, hsa-miR-6811-3p, hsa-miR-6814-5p, hsa-miR-6816-3p, hsa-miR-6817-3p, hsa-miR-6818-3p, hsa-miR-6818-5p, hsa-miR-6821-3p, hsa-miR-6824-5p, hsa-miR-6825-5p, hsa-miR-6826-3p, hsa-miR-6827-5p, hsa-miR-6829-3p, hsa-miR-6832-3p, hsa-miR-6832-5p, hsa-miR-6835-5p, hsa-miR-6838-5p, hsa-miR-6840-3p, hsa-miR-6841-3p,
hsa-miR-6842-3p, hsa-miR-6842-5p, hsa-miR-6843-3p, hsa-miR-6845-3p, hsa-miR-6845-5p, hsa-miR-6846-5p, hsa-miR-6847-5p, hsa-miR-6848-3p, hsa-miR-6848-5p, hsa-miR-6849-3p, hsa-miR-6852-5p, hsa-miR-6854-5p, hsa-miR-6856-5p, hsa-miR-6858-5p, hsa-miR-6862-5p, hsa-miR-6864-3p, hsa-miR-6866-5p, hsa-miR-6867-3p, hsa-miR-6867-5p, hsa-miR-6868-3p, hsa-miR-6869-5p, hsa-miR-6870-5p, hsa-miR-6871-3p, hsa-miR-6873-3p, hsa-miR-6873-5p,
hsa-miR-6874-3p, hsa-miR-6875-3p, hsa-miR-6876-5p, hsa-miR-6878-5p, hsa-miR-6879-3p, hsa-miR-6879-5p, hsa-miR-6881-3p, hsa-miR-6882-5p, hsa-miR-6883-5p, hsa-miR-6884-3p, hsa-miR-6884-5p, hsa-miR-6886-3p, hsa-miR-6887-3p, hsa-miR-6887-5p, hsa-miR-6888-3p, hsa-miR-6890-3p, hsa-miR-6891-5p, hsa-miR-6892-3p, hsa-miR-6893-5p, hsa-miR-6894-5p, hsa-miR-6895-3p, hsa-miR-7-5p, hsa-miR-708-5p, hsa-miR-7106-5p, hsa-miR-7108-5p,
hsa-miR-7110-3p, hsa-miR-7110-5p, hsa-miR-7111-3p, hsa-miR-7111-5p, hsa-miR-7112-3p, hsa-miR-7112-5p, hsa-miR-7113-3p, hsa-miR-7113-5p, hsa-miR-7151-3p, hsa-miR-7152-3p, hsa-miR-7153-3p, hsa-miR-7156-3p, hsa-miR-7157-5p, hsa-miR-7158-3p, hsa-miR-7160-5p, hsa-miR-7161-5p, hsa-miR-744-3p, hsa-miR-744-5p, hsa-miR-759, hsa-miR-765, hsa-miR-766-3p, hsa-miR-766-5p, hsa-miR-767-5p, hsa-miR-769-5p, hsa-miR-7703,
hsa-miR-7705, hsa-miR-7843-5p, hsa-miR-7851-3p, hsa-miR-7852-3p, hsa-miR-7854-3p, hsa-miR-7856-5p, hsa-miR-7977, hsa-miR-802, hsa-miR-8054, hsa-miR-8055, hsa-miR-8056, hsa-miR-8065, hsa-miR-8076, hsa-miR-8079, hsa-miR-8084, hsa-miR-8085, hsa-miR-8485, hsa-miR-873-5p, hsa-miR-874-3p, hsa-miR-874-5p, hsa-miR-876-5p, hsa-miR-877-3p, hsa-miR-877-5p, hsa-miR-885-5p, hsa-miR-887-3p,
hsa-miR-889-5p, hsa-miR-890, hsa-miR-891a-3p, hsa-miR-891b, hsa-miR-892a, hsa-miR-892c-5p, hsa-miR-9-5p, hsa-miR-92a-1-5p, hsa-miR-92a-3p, hsa-miR-92b-3p, hsa-miR-93-3p, hsa-miR-93-5p, hsa-miR-935, hsa-miR-939-3p, hsa-miR-940, hsa-miR-941, hsa-miR-942-3p, hsa-miR-943, hsa-miR-944, hsa-miR-9500, hsa-miR-96-3p, hsa-miR-98-5p, hsa-miR-99a-3p, hsa-miR-99a-5p, hsa-miR-99b-3p

microRNA set: spindle pole (GO:0000922)
